Organism: Homo sapiens
Source: ChEA3 tissue library, retina
Content: genes co-expressed with the factor in samples of this tissue

Co-expressed genes (300):
RNF149, ETF1, FGF21, CEBPG, SRXN1, HECA, PIK3C2A, PSG2, TRPS1, OSBP, SEL1L, ARHGEF2, ADM, PTP4A2, SESN2, NFATC2, IL5, AC079781.5, LARP1, ARFGEF3, KLHDC7B, CHAC1, MSX1, PDXDC1, ZDHHC3,
SLC31A1, SLC7A1, IFRD1, ASNS, CD2AP, LITAF, COG5, DCAF10, NET1, STAU1, ANKRD40, GNA13, ERO1B, MAFA, UBQLN1, PSMD11, RP11-244K5.6, CERT1, GARS1, BARX1, RBP7, ADM2, SP5, MAJIN, CEBPA,
PIK3CB, DUX4L18, MRGPRX2, GCH1, LARS1, CSNK2A1, GFPT1, ZNF213, CD55, YBX2, DUX4L16, ZNF280B, SAMD4A, RRAGC, RNF114, MAP3K9, ZBTB2, EPRS1, DOLPP1, DUX4L19, NAA30, ARF1, NFKBIB, RUBCN, TPM3,
BRD4, ISCU, OCRL, SERTAD2, HSPH1, DLEC1P1, DNAJA2, RAPGEF1, RIMOC1, PGBP, MIEF1, IARS1, CHMP4C, CTH, RPF2, OVOL2, YTHDF3, SIRPA, C1QL4, RP11-216F5.1, UBE3C, CCSER2, SEMA4D, CUL4A, KCNK13,
DOCK6, TPST1, KRTAP5-1, PICALM, PTBP3, MAP3K2, ERICH2, TMEM131, GFOD1, UFM1, DERL3, HSPA9, RALA, HTR7, STK4, TBXT, STK40, ARRDC4, PGAM5P1, GCLM, NRDC, HBEGF, RAB5B, MAP3K10, FAM91A1,
DENR, SLC39A14, XPO7, MCAM, ZBTB21, ILRUN, RP11-717A5.1, MTHFD2, SARS1, EIF1AD, SVIP, PLAGL2, YTHDF2, PCTP, GID4, EIF5, OSGIN2, DUX4L17, TMED7-TICAM2, CNOT6LP1, KIF5B, OOSP1, SPCS3, PROSER1, DAZAP1,
VPS26C, RP3-336K20__B.2, WIPI1, RHEB, MTCO2P4, GCC1, PCDH1, SLC67A2, IGF2BP2, RP11-400G3.5, EEF1A1P40, CREBBP, C19orf38, LASP1, JOSD1, MKX, MLEC, SPTY2D1, CNEP1R1, RB1, FBXO33, SIX2, CCDC47, RP11-1292F20.1, ATXN1L,
PPP1R15A, RP11-678G14.6, CYP51A1, CHRD, PSME4, RP11-153F5.3, PSAT1, RP11-11A9.2, CCDC117, HLA-A, DRD5P1, TRIP12, AC236040.1, RP11-377K22.2, SNAP29, RP11-564D11.3, UBE2D3, SLC39A8, GRPEL2, RP11-350E12.5, RHOXF1P1, NOP9, RP11-492O8.1, CRLF1, SLMAP,
CLIP1, NGEF, IGHV2OR16-5, AC087651.2, ALS2, IQGAP1, RP13-619I2.2, CDR2L, GATAD2A, OCLN, RNF168, BEND3, RHOQ, ACBD3, EIF4EP4, UBE2O, IRS2, SHQ1, EPOR, AC096579.13, CCNK, FOSL2, ACAP2, HSPA5, UBE2Q1,
OTUD1, ELOVL5, ROCK1, RNF10, GTPBP2, OSBPL8, SERP1, AC255361.1, VN1R11P, TRBV22OR9-2, PCK2, RGL3, ATP4A, CANX, USP14, PPP2R2A, SEC16A, FBXO48, HERPUD1, STX16, SAMD4B, DDX43, PROSER2, ERC1, CTD-2207L17.1,
VPS4B, RP11-737G21.1, GOLGA4, DUX4L26, FAM90A16, RAB14, CUL5, WASL, KTN1, CALU, NARS1, SPOPL, ARAP2, SDE2, LYSMD3, KPNA4, ALG2, TMEM54, RP11-1281K21.9, ITSN2, IFNLR1, RP11-402G3.5, NUS1, HLA-B, SBNO1,
HYOU1, ATP1B3, HDIP1, VAMP3, TNRC6A, CSNK1A1, ARFGEF2, UTP25, ETV3, HUWE1, RXFP3, FNIP1, BICD2, GRB2, EIF2S1, EIF1, MAPRE1, APPBP2, MCOLN1, CTNNA1, HDLBP, MFHAS1, YARS1, TBC1D15, RASSF3

Transcription factor: ATF3 (activating transcription factor 3)
